Factor: ZBTB2 (zinc finger and BTB domain containing 2) (part 3 of 4)
Species: Homo sapiens
Database: GTRD 20.06
Method: at least one ChIP-seq meta-cluster of the factor in the promoter, -1000 to +100 bp from the transcription start site

Bound genes, continued:
GULP1, GUSBP1, GUSBP11, GUSBP2, GUSBP5, GVQW3, GXYLT1, GYG1, GYPB, GYS1, GZF1, H1-10, H1-9P, H2AC11, H2AC21, H2AC25, H2AX, H2AZ2-DT, H2BC11, H2BC6, H3-3B, H3C9P, H3P1, H3P15, H3P20,
H3P31, H3P32, H3P36, H3P41, H3P42, H3P43, H3P9, H4C16, H4C4, H4C5, H6PD, HAAO, HACD1, HACE1, HACL2, HADHA, HADHB, HAGH, HAPLN1, HAPLN2, HAPSTR1, HARBI1, HAS3, HASPIN, HAUS5,
HAUS7, HAUS8, HAX1, HBEGF, HBP1, HBQ1, HBS1L, HCFC1R1, HCG18, HCG25, HCG27, HCG9, HCN1, HCN3, HCP5, HCRTR1, HDAC10, HDAC11, HDAC4, HDAC4-AS1, HDAC5, HDAC6, HDAC7, HDAC9, HDDC2,
HDDC3, HDGF, HDGFL2, HDGFL3, HDLBP, HEATR5B, HEBP2, HECTD1, HECTD4, HECW1, HELQ, HEMK2, HERC5, HERC6, HES6, HEXB, HEXIM1, HEXIM2, HEY2-AS1, HEYL, HGFAC, HGS, HHEX, HIBADH, HIBCH,
HIC1, HID1, HIF1AN, HIF3A, HILPDA, HILPDA-AS1, HINFP, HINT1, HINT2, HINT3, HIP1, HIST1H3B, HLA-DMA, HLA-J, HLCS, HM13, HM13-IT1, HMBS, HMCN1, HMG20A, HMG20B, HMGB1, HMGB1P36, HMGB3P22, HMGCR,
HMGN1, HMGN1P6, HMGXB3, HMMR, HMOX1, HMOX2, HNRNPA0, HNRNPA1, HNRNPA3, HNRNPC, HNRNPDL, HNRNPH1, HNRNPL, HNRNPLL, HNRNPU, HNRNPUL1, HNRNPUL2, HNRNPUL2-BSCL2, HOMER1, HOMER2, HOMER3, HOMEZ, HOOK2, HOPX, HOXA10-HOXA9,
HOXA13, HOXA4, HOXA5, HOXA6, HOXB5, HOXC-AS2, HOXC10, HOXC5, HOXD10, HP1BP3, HPCA, HPCAL1, HPS6, HPX, HR, HRK, HROB, HS1BP3, HS1BP3-IT1, HS3ST1, HS3ST2, HS3ST5, HSD11B1L, HSD17B1, HSD17B14,
HSD17B3-AS1, HSD17B4, HSD17B6, HSD3B7, HSD52, HSDL1, HSF2, HSP90AB1, HSPA14, HSPA2, HSPA2-AS1, HSPA4L, HSPA8, HSPA9, HSPB9, HSPBP1, HTD2, HTR1A, HTR1E, HTR7P1, HTRA2, HUNK, HUS1, HUWE1, HVCN1,
HYAL2, HYCC1, HYCC2, HYLS1, HYOU1, HYPK, IARS1, IBA57, IBA57-DT, ICA1L, ICAM2, ICAM3, ICAM5, ID2-AS1, IDE, IDH1, IDH1-AS1, IDH3A, IDH3G, IDS, IDUA, IER2, IFFO1, IFI35, IFI6,
IFIH1, IFITM5, IFNAR1, IFNB1, IFNL4P1, IFNLR1, IFNWP19, IFRD2, IFT140, IFT172, IFT22, IFT38, IFT46, IFT52, IFT70A, IFT74, IFT80, IFT81, IGBP1, IGDCC4, IGF1, IGF1R, IGF2BP2, IGF2BP3, IGF2R,
IGFBP3, IGFL4, IGFLR1, IGHV1-18, IGHV1-24, IGHV1-3, IGHV1-67, IGHV7-27, IGHV7-34-1, IGHV7-81, IGKV6-21, IGKV6D-21, IGKV6D-41, IGLV1-36, IGLV1-40, IGLV1-41, IGLV1-44, IGLV1-47, IGLV1-51, IGLV10-54, IGLV11-55, IGLV2-23, IGLV3-19, IGLV3-21, IGLV3-32,
IGLV4-69, IGLV6-57, IGLV7-46, IGLV9-49, IGLVV-66, IGSF11, IGSF9, IK, IKBKB, IKBKE, IKZF1, IKZF2, IKZF3, IL10RA, IL12A, IL12B, IL13RA2, IL17RB, IL17RD, IL17REL, IL18R1, IL19, IL1R1, IL1R2, IL1RAPL1,
IL1RAPL2, IL20, IL23A, IL27RA, IL2RB, IL34, IL4I1, IL5, IL6, IL6-AS1, IL6R, IL6ST, IL7R, ILF2, ILF3, ILF3-DT, ILK, IMMP2L, IMMT, IMP3, IMP4, IMPDH1, IMPDH2, IMPG1, INAVA,
INF2, ING1, ING2, ING2-DT, ING3, ING5, INHA, INHBA, INIP, INKA1, INKA2, INO80B, INO80D, INPP4A, INPP4B, INPP5A, INPP5D, INPP5E, INPP5K, INSL6, INSR, INSYN2B, INTS1, INTS10, INTS11,
INTS12, INTS13, INTS14, INTS15, INTS2, INTS3, INTS5, INTS7, INTS8, INTS9, INTU, IP6K1, IPO13, IPO5, IPO9, IPO9-AS1, IQANK1, IQCC, IQCH-AS1, IQCM, IQGAP1, IQGAP2, IQSEC1, IRAG1-AS1, IRAK2,
IRAK4, IREB2, IRF3, IRF5, IRF9, IRGQ, IRS1, IRS4, ISG20, ISG20L2, ISL1, ISL2, ISLR2, ISM2, ISOC2, IST1, ISY1, ISY1-RAB43, ITFG1, ITFG2-AS1, ITGA1, ITGA10, ITGA2B, ITGA3, ITGA4,
ITGA5, ITGA8, ITGA9, ITGAE, ITGB1BP1, ITGB2, ITGB3, ITGB3BP, ITGB4, ITGB5, ITGB7, ITIH4, ITIH5, ITK, ITLN2, ITM2A, ITM2C, ITPK1, ITPR1, ITPRID2, ITPRIP, IVNS1ABP, IWS1, IZUMO4, JADE1,
JAG1, JAG2, JAK2, JAKMIP2-AS1, JAM3, JAML, JARID2, JARID2-AS1, JMJD4, JMJD6, JPH3, JPH4, JUN, JUP, KALRN, KANK1, KANSL1, KANSL1-AS1, KANSL3, KANTR, KARS1, KASH5, KAT2A, KAT2B, KAT5,
KAT7, KATNB1, KATNBL1, KATNIP, KAZALD1, KBTBD11-OT1, KBTBD2, KBTBD3, KBTBD4, KCNAB2, KCNB1, KCNC3, KCND1, KCNH1, KCNH2, KCNH4, KCNIP2, KCNIP3, KCNJ11, KCNJ15, KCNJ2, KCNJ6, KCNK1, KCNK7, KCNN4,
KCNQ2, KCNQ4, KCNS3, KCNT1, KCP, KCTD1, KCTD11, KCTD13, KCTD14, KCTD15, KCTD16, KCTD18, KCTD19, KCTD21-AS1, KCTD3, KCTD6, KCTD8, KCTD9, KDELR1, KDM1A, KDM2B, KDM3A, KDM3B, KDM5B, KDM5C,
KDM8, KEAP1, KHDC1, KHDRBS1, KHDRBS3, KHK, KHNYN, KIAA0040, KIAA0319, KIAA0319L, KIAA0513, KIAA0586, KIAA1143, KIAA1191, KIAA1191P1, KIAA1328, KIAA1671, KIAA1958, KIAA2012, KICS2, KIF15, KIF18A, KIF1A, KIF1B, KIF20B,
KIF22, KIF23, KIF23-AS1, KIF27, KIF2A, KIF2C, KIF3A, KIF4A, KIF5C, KIF6, KIFAP3, KIFBP, KIFC1, KIFC2, KIFC3, KIN, KIRREL2, KIRREL3, KITLG, KIZ, KLC2, KLC4, KLF13, KLF2P2, KLF5,
KLF6, KLHDC1, KLHDC3, KLHDC4, KLHDC8B, KLHDC9, KLHL13, KLHL2, KLHL22, KLHL26, KLHL27, KLHL3, KLHL32, KLHL35, KLHL5, KLHL6, KLHL8, KLK10, KLK2, KLRG1, KMO, KMT2B, KMT2D, KMT2E, KMT5C,
KNCN, KPNA6, KPNB1, KPTN, KRABD2, KRCC1, KRR1, KRT7, KRT8, KRTAP5-14P, KRTAP5-5, KRTCAP2, KRTDAP, KSR1, KTN1, KXD1, KYAT3, KYNU, L2HGDH, L3MBTL1, LACTB, LACTB2-AS1, LAGE3, LAMA3, LAMA4,
LAMB2, LAMC3, LAMTOR2, LAMTOR4, LAMTOR5-AS1, LARGE1, LARP1, LARP6, LARP7, LARS1, LARS2, LASP1, LATS2, LBH, LBX2, LCAT, LCDR, LCE3A, LCN10, LCN15, LCN2, LCN6, LCN8, LCOR, LCORL,
LCP2, LCT-AS1, LDB1, LDHA, LDLRAP1, LEF1, LEFTY1, LEMD1-DT, LENEP, LENG8, LENG8-AS1, LEO1, LEPR, LEPROT, LETM2, LETMD1, LGALS3BP, LGI4, LGR6, LHB, LHFPL1, LHPP, LHX8, LIAS, LIAT1,
LIG4, LIM2, LIMA1, LIMCH1, LIMD1, LIMK2, LIMS1, LIMS2, LIN28B, LIN28B-AS1, LIN54, LIN7B, LINC-PINT, LINC00200, LINC00229, LINC00240, LINC00242, LINC00310, LINC00339, LINC00454, LINC00466, LINC00467, LINC00574, LINC00609, LINC00620,
LINC00635, LINC00652, LINC00664, LINC00680, LINC00682, LINC00850, LINC00853, LINC00871, LINC00881, LINC00886, LINC00910, LINC00922, LINC00933, LINC00937, LINC00941, LINC01003, LINC01010, LINC01011, LINC01074, LINC01116, LINC01124, LINC01128, LINC01132, LINC01140, LINC01162,
LINC01191, LINC01205, LINC01251, LINC01260, LINC01285, LINC01293, LINC01307, LINC01322, LINC01336, LINC01339, LINC01366, LINC01399, LINC01409, LINC01426, LINC01435, LINC01465, LINC01482, LINC01484, LINC01511, LINC01550, LINC01558, LINC01569, LINC01586, LINC01600, LINC01606,
LINC01609, LINC01623, LINC01630, LINC01635, LINC01637, LINC01750, LINC01778, LINC01780, LINC01825, LINC01829, LINC01844, LINC01849, LINC01852, LINC01864, LINC01871, LINC01890, LINC01902, LINC01919, LINC01923, LINC01924, LINC01963, LINC01990, LINC02008, LINC02029, LINC02032,
LINC02068, LINC02093, LINC02118, LINC02128, LINC02166, LINC02168, LINC02175, LINC02193, LINC02226, LINC02236, LINC02268, LINC02274, LINC02280, LINC02289, LINC02324, LINC02348, LINC02352, LINC02366, LINC02371, LINC02372, LINC02418, LINC02453, LINC02454, LINC02458, LINC02482,
LINC02522, LINC02525, LINC02537, LINC02552, LINC02593, LINC02609, LINC02614, LINC02615, LINC02684, LINC02688, LINC02709, LINC02716, LINC02724, LINC02733, LINC02749, LINC02762, LINC02764, LINC02772, LINC02777, LINC02800, LINC02823, LINC02863, LINC02870, LINC02875, LINC02898,
LINC02901, LINC02944, LINC02965, LINC02980, LINC02981, LINC02983, LINC02985, LINC03009, LINC03011, LINC03013, LINC03014, LINC03015, LINC03021, LINC03050, LINC03051, LINC03143, LINC03146, LINC03235, LINGO1, LINGO1-AS2, LINS1, LIPE, LIPT2, LIPT2-AS1, LIX1,
LIX1L-AS1, LLGL2, LMBRD1, LMF1, LMF2, LMNA, LMO1, LMTK1, LMTK2, LNCATV, LNCOC1, LNCTAM34A, LNPEP, LNX1, LOC100128293, LOC100128770, LOC100131041, LOC100289230, LOC100419016, LOC100420514, LOC100422399, LOC100505942, LOC100506474, LOC100507562, LOC100652758,
LOC100996437, LOC101060067, LOC101926964, LOC101927269, LOC101927344, LOC101927413, LOC101927468, LOC101927495, LOC101927687, LOC101927708, LOC101927793, LOC101927822, LOC101927839, LOC101928295, LOC101928796, LOC101928893, LOC101929408, LOC101929488, LOC101929494, LOC101929566, LOC101929609, LOC101929657, LOC101929698, LOC102723971, LOC102724023,
LOC102724087, LOC105274304, LOC105369167, LOC105369306, LOC105369885, LOC105370061, LOC105370409, LOC105370532, LOC105370645, LOC105370792, LOC105370921, LOC105371022, LOC105371062, LOC105371083, LOC105371240, LOC105371430, LOC105371789, LOC105372244, LOC105372430, LOC105372524, LOC105372738, LOC105374235, LOC105374308, LOC105374524, LOC105374971,
LOC105375875, LOC105377329, LOC105379327, LOC105379342, LOC107984851, LOC107984948, LOC107985792, LOC107986277, LOC107987282, LOC112268032, LOC122455340, LOC124900175, LOC124900179, LOC124900192, LOC124900193, LOC124900270, LOC124900316, LOC124900370, LOC124900372, LOC124900421, LOC124900473, LOC124900562, LOC124900637, LOC124900886, LOC124900922,
LOC124901355, LOC124901405, LOC124901506, LOC124901582, LOC124902108, LOC124902280, LOC124902453, LOC124902629, LOC124902860, LOC124902888, LOC124903031, LOC124903931, LOC124904154, LOC124904411, LOC124904522, LOC124904542, LOC124904642, LOC124904769, LOC124904795, LOC124904890, LOC124904965, LOC124905067, LOC124905119, LOC124905134, LOC124906382,
LOC124907725, LOC124908064, LOC127814295, LOC284788, LOC400622, LOC441179, LOC646828, LOC729732, LOC730098, LOC730668, LOH12CR2, LONP1, LOX, LOXHD1, LOXL1-AS1, LPAR1, LPCAT1, LPCAT3, LPCAT4, LPGAT1, LPGAT1-AS1, LPIN2, LPIN3, LRAT, LRATD1,
LRCH1, LRCH3, LRFN2, LRIF1, LRIG1, LRIG2, LRIG2-DT, LRP1, LRP10, LRP2, LRP3, LRP4, LRP6, LRP8, LRPAP1, LRPPRC, LRRC1, LRRC15, LRRC20, LRRC27, LRRC28, LRRC3-DT, LRRC34, LRRC36, LRRC37A15P,
LRRC37A17P, LRRC37A3, LRRC37A6P, LRRC37B, LRRC45, LRRC46, LRRC49, LRRC4C, LRRC59, LRRC71, LRRC8C, LRRC8C-DT, LRRC9, LRRD1, LRRFIP2, LRRIQ1, LRRIQ3, LRRK1, LRRN3, LRRTM3, LRWD1, LSM1, LSM10, LSM11, LSM14A,
LSM2, LSM4, LSM5, LSM6, LSM7, LSM8, LSMEM1, LSP1, LSR, LSS, LST1, LTA4H, LTAP1, LTB4R2, LTBP1, LTBP2, LTBP3, LTBP4, LTF, LTV1, LUC7L2, LXN, LY6E, LY6G5C, LY9,
LYAR, LYPD6, LYPLA1, LYPLAL1, LYPLAL1-DT, LYRM1, LYRM9, LYSMD3, LZIC, LZTR1, LZTS2, M6PR, MACC1, MAD1L1, MADCAM1, MADD, MAF, MAFA, MAFB, MAFG, MAFG-AS1, MAGEA12, MAGEB1, MAGEB2, MAGED2,
MAGI1, MAGI2, MAGI2-AS3, MAGIX, MAGT1, MAIP1, MAJIN, MALAT1, MALL, MAML2, MAMSTR, MAN1B1, MAN1B1-DT, MAN2A1, MAN2A2, MAN2B1, MAN2C1, MANCR, MANEAL, MAP1LC3B, MAP2, MAP2K1, MAP2K2, MAP2K7, MAP3K1,
MAP3K10, MAP3K12, MAP3K13, MAP3K14, MAP3K19, MAP3K20, MAP3K4-AS1, MAP3K5, MAP3K6, MAP3K8, MAP4K1, MAP4K2, MAP4K3, MAP4K3-DT, MAP4K4, MAP4K5, MAP6D1, MAP7-AS1, MAP7D1, MAPK11, MAPK14, MAPK1IP1L, MAPK7, MAPKAP1, MAPKAPK3,
MAPKBP1, MAPRE2, MAPT, MARCHF10, MARCHF2, MARCHF4, MARCHF6, MARCHF7, MARCHF8, MARCHF9, MARF1, MARK2, MARK2P5, MARS1, MARS2, MARVELD2, MASP1, MAST1, MASTL, MAT1A, MAT2A, MAT2B, MATCAP1, MATCAP2, MATN1,
MATR3, MAX, MAZ, MB, MBD1, MBD2, MBD5, MBD6, MBLAC2, MBNL3, MBOAT7, MBP, MBTD1, MBTPS1, MBTPS2, MC3R, MC5R, MCAM, MCC, MCCC1, MCF2L, MCFD2, MCL1, MCM10, MCM3,
MCM3AP, MCM3AP-AS1, MCM5, MCM6, MCM8-AS1, MCMBP, MCOLN1, MCRS1, MCTP1, MCTP2, MDGA1, MDM2, MDN1, MDP1, MEA1, MEAF6, MECOM, MECP2, MED11, MED12L, MED13, MED13L, MED14, MED18, MED20,
MED23, MED24, MED28, MED28-DT, MED4, MEF2A, MEF2C, MEF2D, MEGF10, MEGF8, MEIG1, MEIS1, MEIS2, MELTF, MELTF-AS1, MEMO1, MEPCE, MERTK, MEST, MESTIT1, MET, METAP1, Metazoa_SRP, METTL15, METTL16,
METTL17, METTL21A, METTL22, METTL25, METTL25B, METTL2A, METTL2B, METTL4, METTL5, METTL8, METTL9, MEX3C, MFAP1, MFAP3, MFF-DT, MFGE8, MFSD12, MFSD2A, MFSD8, MGA, MGAT1, MGAT4B, MGAT5, MGAT5B, MGLL,
MGRN1, MGST2, MIAT, MIB1, MIB2, MICA, MICAL2, MICAL3, MICALL1, MICALL2, MICB, MICF, MICU3, MIDN, MIEN1, MIF, MIF4GD, MIF4GD-DT, MILIP, MINCR, MINDY1, MINK1, MIPEP, MIPEPP3, MIR1-1HG,
MIR100HG, MIR101-2, MIR1205, MIR1207, MIR1238, MIR1243, MIR1245B, MIR1289-1, MIR1302-5, MIR130A, MIR1322, MIR1323, MIR145, MIR148B, MIR152, MIR153-1, MIR155HG, MIR1915, MIR193BHG, MIR194-2HG, MIR2113HG, MIR2276, MIR22HG, MIR3130-1, MIR3155A,
MIR3178, MIR3185, MIR3189, MIR3196, MIR3199-2, MIR323B, MIR339, MIR3613, MIR3659, MIR3661, MIR3663, MIR3678, MIR375, MIR378H, MIR3912, MIR3939, MIR4258, MIR4276, MIR4300HG, MIR4309, MIR4317, MIR4421, MIR4441, MIR4443, MIR4448,
MIR4458HG, MIR4500HG, MIR4505, MIR4512, MIR4521, MIR4525, MIR4531, MIR4645, MIR4659B, MIR4664, MIR4672, MIR4677, MIR4697HG, MIR4718, MIR4733, MIR4754, MIR4757, MIR4767, MIR4795, MIR4999, MIR5008, MIR5091, MIR5188, MIR548AQ, MIR548AW,
MIR567, MIR5695, MIR5696, MIR5698, MIR5707, MIR5708, MIR574, MIR5787, MIR6068, MIR6074, MIR6075, MIR6124, MIR638, MIR6737, MIR6745, MIR6765, MIR6771, MIR6781, MIR6790, MIR6811, MIR6815, MIR6853, MIR6859-4, MIR6860, MIR7-3,
MIR7-3HG, MIR7153, MIR7157, MIR759, MIR762HG, MIR7974, MIR7977, MIR8089, MIR99AHG, MIRLET7I, MIRLET7IHG, MIS18A, MIS18BP1, MISO1, MISP3, MITD1, MIX23, MKNK1, MKNK2, MKRN2, MKS1, MLEC, MLF2, MLH1, MLH3,
MLLT1, MLLT10, MLLT10P2, MLLT11, MLLT3, MLST8, MLX, MLXIP, MLXIPL, MMACHC, MMADHC, MMEL1-AS1, MMP10, MMP11, MMP14, MMP16, MMP17, MMP9, MMRN1, MMS19, MND1, MNMIP1, MNT, MOB1B, MOB3A,
MOB3B, MOB4, MOCS2, MOCS2-DT, MOGAT2, MOGS, MOK, MON1A, MORC1, MORC3, MORF4L1, MORF4L2, MORN1, MORN5, MOV10, MOV10L1, MPG, MPHOSPH10, MPHOSPH8, MPI, MPIG6B, MPLKIP, MPND, MPP2, MPST,
MPZ, MPZL1, MPZL2, MRAS, MREG, MRFAP1, MRFAP1L2, MRGPRG-AS1, MRGPRX4, MRM1, MRNIP, MRNIP-DT, MRO, MROH1, MROH5, MROH6, MROH7, MRPL1, MRPL11, MRPL12, MRPL13, MRPL14, MRPL16, MRPL17, MRPL20,
MRPL22, MRPL24, MRPL30, MRPL32, MRPL33, MRPL34, MRPL36, MRPL38, MRPL39, MRPL43, MRPL44, MRPL45, MRPL46, MRPL48, MRPL49, MRPL54, MRPL57, MRPL58, MRPL9, MRPS11, MRPS12, MRPS17, MRPS18B, MRPS18C, MRPS2,
MRPS23, MRPS25, MRPS27, MRPS28, MRPS30, MRPS30-DT, MRPS31, MRPS31P5, MRPS33, MRPS34, MRRF, MRS2, MRTFA, MRTFB, MS4A13, MS4A15, MS4A18, MS4A6E, MSANTD1, MSC, MSC-AS1, MSH2, MSH4, MSH5, MSH5-SAPCD1,
MSH6, MSI2, MSL2, MSL3, MSLNL, MSMP, MST1, MT1E, MT1F, MTA1, MTAP, MTBP, MTCH1, MTCH2, MTCL1, MTCL2, MTDH, MTERF1, MTERF2, MTERF3, MTF1, MTF2, MTFP1, MTFR1, MTFR1L,
MTG1, MTHFD1, MTHFD1L, MTHFSD, MTIF2, MTIF3, MTMR10, MTMR4, MTMR9, MTNAP1, MTNAP1P1, MTND4P28, MTND5P30, MTO1, MTOR, MTPAP, MTPN, MTRES1, MTRR, MTSS1, MTTP, MTUS1, MTUS2, MUC1, MUC5B,
MUCL1, MUS81, MUTYH, MVD, MVK, MVP, MX2, MXD1, MXI1, MYADM, MYBBP1A, MYC, MYCBP, MYCBP2, MYCBPAP, MYCL, MYCN, MYEF2, MYEOV, MYG1, MYH16, MYH9, MYL4, MYL5, MYL6,
MYLIP, MYLK, MYO15B, MYO18A, MYO19, MYO1A, MYO1B, MYO1C, MYO1D, MYO1H, MYO3B-AS1, MYO5B, MYO7A, MYO9A, MYO9B, MYOF, MYOM2, MYOM3, MYOZ3, MYPOP, MYRF, MYRF-AS1, MYSM1, MYT1L, MZB1,
MZF1, MZT1, MZT2A, MZT2B, N4BP2, N4BP2L2, NAA16, NAA20, NAA25, NAA30, NAA38, NAA50P2, NAAA, NABP2, NACAD, NADK2, NADSYN1, NAE1, NAF1, NAGK, NANS, NAP1L1, NAP1L5, NAPA, NAPB,
NAPG, NAPRT, NARF, NARF-AS2, NARS2, NAT1, NAXD-AS1, NBAS, NBEAL1, NBN, NBPF15, NBPF25P, NBPF3, NBPF9, NBR1, NBR2, NCALD, NCAPD3, NCAPG, NCAPG2, NCAPH2, NCBP1, NCBP2, NCBP2AS2, NCBP2L,
NCBP3, NCEH1, NCF4, NCKAP1, NCKAP1L, NCKIPSD, NCMAP, NCOA2, NCOA4, NCOA5, NCOR1, NCOR2, NCR2, NCR3, NDC80, NDE1, NDEL1, NDFIP2, NDFIP2-AS1, NDRG1, NDRG2, NDRG4, NDST3, NDUFA11, NDUFA12,
NDUFA2, NDUFA3, NDUFA5, NDUFA5P3, NDUFA5P7, NDUFA6, NDUFA6-DT, NDUFA7, NDUFA8, NDUFAB1, NDUFAF1, NDUFAF3, NDUFAF4, NDUFAF5, NDUFAF6, NDUFB10, NDUFB3, NDUFB4, NDUFB7, NDUFB9, NDUFC1, NDUFC2, NDUFC2-KCTD14, NDUFS2, NDUFS3,
NDUFS6, NDUFS7, NDUFV1, NDUFV1-DT, NDUFV2, NDUFV2-AS1, NDUFV3, NECAB2, NECAP2, NECTIN1, NECTIN2, NEDD4, NEDD4L, NEIL1, NEIL3, NEK1, NEK2-DT, NEK5, NEK7, NEK8, NELFA, NEMF, NES, NETO2, NEU2,
NEURL2, NEURL3, NEURL4, NEXN, NF1, NFAT5, NFATC3, NFATC4, NFE2L1, NFE2L1-DT, NFE2L2, NFIA, NFIA-AS2, NFIB, NFIX, NFKB1, NFKB2, NFKBIA, NFKBID, NFKBIE, NFKBIL1, NFS1, NFU1, NFX1, NFYA,
NFYC, NGDN, NGFR, NGLY1, NHLRC1, NHSL3, NIBAN2, NIBAN3, NICN1, NICOL1, NIFK, NIN, NINJ2, NIP7, NIPA2, NIPAL1, NIPAL3, NIPBL, NKAIN4, NKAP, NKD1, NKD2, NKIRAS1, NKIRAS2, NKPD1,
NKRF, NKTR, NKX2-1, NLE1, NLGN1, NLRC4, NLRP12, NLRP4, NLRX1, NME1, NME1-NME2, NME2, NME4, NME9, NMNAT1, NMRAL1, NMT1, NMT2, NMU, NMUR1, NNMT, NOB1, NOC3L, NOL11, NOL12,
NOL3, NOL4, NOL4L, NOL7, NOL9, NOM1, NOMO1, NONO, NOP10, NOP16, NOP2, NOP35P1, NOPCHAP1, NOS1, NOS3, NOTCH2P1, NOTCH4, NOTUM, NOX4, NOX5, NOXA1, NPAS1, NPAT, NPC1, NPDC1,
NPFFR1, NPL, NPLOC4, NPM1, NPPC, NPR1, NPR3, NPRL2, NPRL3, NPTN, NPTX1, NPY1R, NQO1-AS1, NQO2, NQO2-AS1, NR1D1, NR1D2, NR1H3, NR1I2, NR2C1, NR2E1, NR2F1, NR2F1-AS1, NR2F2-AS1, NR2F6,
NR3C1, NR4A1, NR4A2, NR6A1, NRAD1, NRAV, NRBP1, NRDE2, NRG1, NRG2, NRG4, NRN1, NRN1L, NRP2, NRSN2, NRSN2-AS1, NRTN, NRXN1, NRXN2, NRXN3, NSA2, NSD3, NSFL1C, NSG1, NSG2,
NSMCE2, NSMCE3, NSMCE4A, NSRP1, NSUN2, NSUN4, NSUN5, NSUN6, NT5C, NT5C1A, NT5C2, NT5C3A, NT5DC4, NTAN1, NTAQ1, NTF3, NTN1, NTNG1, NTRK1, NTRK2, NUB1, NUBP1, NUDC, NUDCD2, NUDCD3,
NUDT1, NUDT17, NUDT22, NUDT3, NUDT7, NUDT8, NUDT9, NUF2, NUMA1, NUP153, NUP160, NUP188, NUP205, NUP214, NUP35, NUP43, NUP50, NUP50-DT, NUP58, NUP62, NUP93-DT, NUP98, NUS1, NUSAP1, NUTM1,
NUTM2A-AS1, NWD2, NXF1, NXNL2, NXPH1, NXPH3, NXT1, NYAP1, NYNRIN, OARD1, OASL2P, OAT, OAZ2, OAZ3, OBI1, OBSCN-AS1, OBSL1, OCEL1, OCIAD2, OCRL, ODAD1, ODAD3, ODAD4, ODC1, ODF2L,
ODR4, OGDH, OGFOD2, OGT, OLFM1, OLFM2, OLFML2B, OLFML3, OMA1, ONECUT1, OPA1, OPA3, OPTN, OR12D3, OR1AB1P, OR2B11, OR4G3P, OR4G6P, OR7G3, ORAI1, ORC2, ORC5, ORC6, ORMDL1, OS9,
OSBP2, OSBPL10, OSBPL3, OSBPL7, OSCAR, OSER1, OSER1-DT, OSGEPL1, OSGEPL1-AS1, OSGIN1, OSR1, OSTC, OSTM1, OTOA, OTOP2, OTUB1, OTUD3, OTUD4, OTUD5, OTUD7A, OTULIN, OTULIN-DT, OVCA2, OVGP1, OVOS2P,
OXA1L, OXA1L-DT, OXCT1, OXR1, OXSM, OXSR1, OXTR, P2RX4, P2RX5, P2RY1, P2RY2, P2RY8, P3H1, P3H2, P3H2-AS1, P3H4, P4HA1, P4HTM, PABIR1, PABIR2, PABIR3, PABPC1, PABPC4, PACC1, PACRGL,
PACSIN3, PADI2, PAFAH1B2, PAFAH1B3, PAFAH2, PAGE5, PAICS, PAIP1, PAIP2, PAK1, PALB2, PALD1, PALLD, PALM, PALM2, PALM2AKAP2, PALM3, PAM16, PAN2, PAN3, PANK2, PANK3, PANO1, PAOX, PAPLN,
PAPOLA, PAQR4, PARAIL, PARD6A, PARD6B, PARG, PARK7, PARL, PARM1, PARP1, PARP10, PARP3, PARP6, PARVB, PASK, PATL2, PATZ1, PAWR, PAWRP1, PAX5, PAXBP1, PBLD, PBRM1, PBX1, PBX2,
PCARE, PCAT7, PCBD2, PCBP1, PCBP1-AS1, PCBP2, PCBP4, PCCA, PCCB, PCDH1, PCDH10, PCDH15, PCDH8, PCDHA1, PCDHA10, PCDHA13, PCDHA3, PCDHA4, PCDHA6, PCDHA7, PCDHA8, PCDHB10, PCDHB11, PCDHB12, PCDHB13,
PCDHB14, PCDHB15, PCDHB16, PCDHB17P, PCDHB18P, PCDHB2, PCDHB3, PCDHB4, PCDHB5, PCDHB6, PCDHB7, PCDHB8, PCDHB9, PCDHGA1, PCDHGA10, PCDHGA11, PCDHGA12, PCDHGA2, PCDHGA3, PCDHGA4, PCDHGA6, PCDHGA7, PCDHGA8, PCDHGA9, PCDHGB1,
PCDHGB2, PCDHGB3, PCDHGB4, PCDHGB5, PCDHGB6, PCDHGB7, PCDHGC3, PCED1B, PCGEM1, PCGF1, PCGF3, PCGF3-AS2, PCID2, PCIF1, PCLAF, PCM1, PCMTD2, PCNA, PCNP, PCNX1, PCNX3, PCNX4, PCNX4-DT, PCP4, PCSK7,
PCTP, PCYT2, PDCD11, PDCD2L, PDCD4, PDCD6IPP2, PDCL, PDE11A, PDE2A, PDE2A-AS1, PDE3B, PDE4A, PDE4D-AS1, PDE4DIPP6, PDE5A, PDE6D, PDE7B, PDE7B-AS1, PDE9A, PDGFB, PDGFC, PDGFRA, PDGFRB, PDGFRL, PDIA3,
PDIA5, PDIA6, PDK2, PDLIM2, PDPK2P, PDRG1, PDS5A, PDS5B, PDSS2, PDXDC1, PDXDC2P, PDXDC2P-NPIPB14P, PDXK, PDZD11, PDZD2, PDZD7, PDZD9, PEAK1, PEBP1, PECAM1, PEF1, PEG10, PEG13, PELATON, PELI1,
PELI3, PELO, PELO-AS1, PEMT, PER2, PERP, PEX1, PEX10, PEX11G, PEX13, PEX16, PEX3, PEX5, PFAS, PFDN1, PFDN4, PFKFB3, PFKFB3-AS1, PFKFB4, PFKL, PFKM, PFN2, PGAM1, PGAM5, PGAP1,
PGAP2, PGCKA1, PGK1, PGLS, PGLS-DT, PGLYRP2, PGM2, PGM5P2, PGPEP1, PHACTR1, PHACTR4, PHAX, PHB1, PHC1, PHC3, PHF1, PHF11, PHF12, PHF14, PHF19, PHF20, PHF21A, PHF23, PHF3, PHF5A,
PHF6, PHF7, PHF8, PHIP, PHKG1, PHLDA1, PHLDB1, PHLDB3, PHLPP1, PHOSPHO1, PHOSPHO2, PHTF2, PHYH, PIAS1, PICART1, PIERCE1, PIEZO1, PIEZO2, PIGC, PIGF, PIGH, PIGM, PIGO, PIGO-AS1, PIGP,
PIGQ, PIGT, PIGW, PIGZ, PIH1D1, PIK3AP1, PIK3CA, PIK3IP1, PIK3R1, PIK3R2, PIK3R5, PIK3R5-DT, PIKFYVE, PILRA, PIM1, PIN4, PINK1, PIP5K1A, PIP5K1B, PIP5K1C, PIP5KL1, PIPOX, PIR, PITPNB, PITPNC1,
PITPNM1, PITPNM3, PITX1, PITX1-AS1, PKD1L2, PKD2, PKDCC, PKHD1, PKHD1L1, PKIA, PKIB, PKMYT1, PKN1, PKN2, PKN2-AS1, PKN3, PKNOX2, PKNOX2-DT, PKP3, PKP4, PKP4-AS1, PLA2G4A, PLA2G4C, PLA2G4D, PLA2G6,
PLAA, PLAAT1, PLAAT4, PLAC1, PLAC8, PLAC9, PLAC9P1, PLAGL2, PLBD2, PLCB2, PLCB3, PLCD1, PLCD3, PLCG1, PLCL2, PLD3, PLEC, PLEKHA2, PLEKHA4, PLEKHA5, PLEKHA6, PLEKHA7, PLEKHA8P1, PLEKHB2, PLEKHG2,
PLEKHG4, PLEKHG5, PLEKHG6, PLEKHH1, PLEKHH3, PLEKHJ1, PLGRKT, PLIN3, PLK1, PLK2, PLK3, PLK4, PLK5, PLOD3, PLP1, PLPP3, PLPP6, PLRG1, PLS1, PLSCR4, PLXDC1, PLXNB1, PLXNB3, PLXND1, PMFBP1,
PMP22, PMPCB, PMS1, PMS2CL, PNCK, PNISR, PNKP, PNMA8B, PNN, PNPLA1, PNPLA6, PNPLA8, PNRC2, POC1B-GALNT4, PODNL1, POFUT1, POFUT2, POFUT3, POGK, POGLUT1, POGLUT3, POLA1, POLA2, POLD1, POLD3,
POLD4, POLDIP3, POLE, POLE4, POLG, POLG2, POLH, POLI, POLM, POLN, POLQ, POLR1A, POLR1F, POLR1G, POLR2C, POLR2D, POLR2F, POLR2G, POLR2H, POLR2I, POLR2J, POLR2J2, POLR2J2-UPK3BL1, POLR2J3-UPK3BL2, POLR2J4,
POLR3A, POLR3B, POLR3E, POLR3F, POLR3G, POLRMT, POM121, POM121C, POM121L2, POMGNT1, POMK, POMP, POMT1, POMT2, PON3, POP1, POP4, POP7, POR, PORCN, PORCN-DT, POU2AF1, POU2AF3, POU2F1, POU2F2,
POU2F3, POU6F1, POU6F2, PPA2, PPAN, PPAN-P2RY11, PPARD, PPAT, PPBPP2, PPCDC, PPFIA1, PPFIA3, PPFIBP2, PPHLN1, PPIA, PPIAP63, PPIAP68, PPIB, PPID, PPIF, PPIL4, PPIL6, PPM1D, PPM1F, PPM1H,
PPM1J, PPM1K, PPM1K-DT, PPM1L, PPME1, PPOX, PPP1CA, PPP1CB, PPP1R10, PPP1R11, PPP1R12A, PPP1R12B, PPP1R12C, PPP1R13B, PPP1R13L, PPP1R18, PPP1R1C, PPP1R2, PPP1R21, PPP1R26, PPP1R3B, PPP1R3C, PPP1R3E, PPP1R42, PPP1R7,
PPP1R8, PPP1R9A, PPP2CA, PPP2CB, PPP2R1A, PPP2R2A, PPP2R2C, PPP2R3A, PPP2R3B, PPP2R5A, PPP3CB, PPP3CB-AS1, PPP3CC, PPP3R1, PPP4R1, PPP4R3A, PPP5C, PPP6C, PPP6R1, PPP6R2, PPP6R3, PPRC1, PPT2, PPTC7, PRADC1,
PRAME, PRAME-AS, PRC1, PRCC, PRCP, PRDM11, PRDM16, PRDM4, PRDM8, PRDM9, PRDX2, PRDX5, PREB, PRELID2, PRELID3BP5, PREP, PREX1, PRICKLE1, PRICKLE2, PRICKLE3, PRIM2, PRIMA1, PRIMPOL, PRKAA1, PRKAB1,
PRKAB2, PRKACA, PRKAG1, PRKAG2, PRKAR2A, PRKCB, PRKCE, PRKCH, PRKCI, PRKCQ, PRKCQ-AS1, PRKCSH, PRKCZ, PRKCZ-DT, PRKG1-AS1, PRKRIP1, PRLR, PRMT1, PRMT2, PRMT2IP, PRMT3, PRMT5, PRMT9, PRNT, PRO1804,
PROB1, PROSER1, PROX1, PRPF18, PRPF19, PRPF39, PRPF39-DT, PRPF4, PRPF40A, PRPF40B, PRPF6, PRPH, PRPSAP1, PRR18, PRR23B, PRR29, PRR29-AS1, PRR36, PRR5L, PRRC2B, PRRC2C, PRRT1, PRRT3-AS1, PRSS12, PRSS16,
PRSS21, PRSS23, PRSS27, PRSS30P, PRSS35, PRSS41, PRSS48, PRSS51, PRSS56, PRUNE1, PRXL2B, PSCA, PSD, PSD3, PSEN2, PSENEN, PSG11, PSG4, PSG6, PSG8, PSKH2, PSMA1, PSMA2, PSMA2P3, PSMA4,
PSMB1, PSMB10, PSMB3, PSMB4, PSMB5, PSMB7, PSMB8, PSMB9, PSMC3IP, PSMC4, PSMC5, PSMD1, PSMD11, PSMD13, PSMD14, PSMD2, PSMD3, PSMD6, PSMD8, PSMD9, PSME3, PSMG2, PSORS1C1, PSPC1, PSPH,
PSRC1, PSTK, PSTPIP1, PTBP3, PTCD3, PTCH1, PTDSS1, PTGER1, PTGES2, PTGES3, PTGES3L, PTGES3L-AARSD1, PTGR1, PTGS2, PTHLH, PTK2, PTK2B, PTK6, PTK7, PTMA, PTP4A1, PTP4A1P3, PTP4A2, PTPA, PTPN14
